Kinase: MAPK8 (mitogen-activated protein kinase 8)
Species: Homo sapiens
Database: KEA3, ARCHS4.coexp library
Content: genes co-expressed with the kinase across public RNA-seq samples

Co-expressed genes (300):
AASDHPPT, ABI2, ACTL6B, ACVR2B, ADD2, ADGRB3, ADGRL3, AFDN, AFF2, AGAP1, AKAP6, AKT3, ANK2, ANK3, ANKRD46, APBA2, APBB1, APC, ARHGAP21, ARHGEF9, ASXL3, ATAT1, ATCAY, ATF2, ATL1,
ATP6V1A, ATP8A2, ATP9A, ATXN7L3B, AUTS2, BEX1, BEX4, BLCAP, BTF3L4, CACNA2D1, CAMSAP1, CARMIL3, CBX5, CCDC184, CCDC88A, CCNI, CCSER1, CD200, CD24, CDH2, CDK5R1, CELF3, CELF5, CELSR3, CEP170,
CHL1, CLASP1, CLASP2, CLVS2, CNTNAP2, CRACD, CRMP1, CSRNP3, CTNNA2, CXADR, DCC, DCLK1, DCLK2, DCX, DISP3, DLG2, DLX5, DNAJB5, DPYSL2, DPYSL3, DPYSL4, DPYSL5, DRAXIN, DYNC1I2, EBF3,
EIF4G2, ELAVL2, ELAVL3, ELAVL4, ELOVL4, ENO2, EPHA5, EXOC5, FAT3, FAXC, FEZ1, FNBP1L, FSD1L, FUT9, FXYD6, FZD3, G3BP2, GABRB3, GAD1, GAP43, GDAP1, GDAP1L1, GNG2, GNG3, GPC2,
GPRIN1, GRIA1, GRIA4, GRIN2B, GSK3B, GSTA4, HCN3, HDAC2, HECTD2, HMGCR, HSDL1, IGFBPL1, INA, ISLR2, JAKMIP2, JPT1, KALRN, KDM5B, KIAA0408, KIDINS220, KIF1B, KIF21A, KIF21B, KIF3A, KIF3C,
KIF5C, KIFAP3, KLC1, KLF7, KLHL7, LCOR, LIN7A, LRCH2, LRRC7, LY6H, MACROH2A2, MAGED1, MAGED4, MAGED4B, MAGI1, MAGI2, MAP1B, MAP2, MAP6, MAPK10, MAPT, MARCHF6, MARCKSL1, MATCAP1, MLLT11,
MORN4, MPP2, MSANTD3-TMEFF1, MTCL3, MTMR9, MYEF2, MYT1, MYT1L, NAP1L3, NAP1L5, NBEA, NCAM1, NDFIP1, NELL2, NEXMIF, NGRN, NKAIN1, NMNAT2, NOL4, NOVA1, NREP, NRXN3, NSG1, NSG2, NUDT11,
NXPH1, PAFAH1B1, PAK3, PAK5, PANK3, PBX1, PBX3, PCBP4, PCDHB2, PCDHGB4, PDE1A, PDZRN4, PFN2, PGAP1, PGM2L1, PHF21B, PIK3R3, PJA1, PJA2, PKIA, PLXNA4, PNMA1, PNMA2, PNMA8A, PODXL2,
POU3F3, PPFIA2, PPIP5K2, PREPL, PTPRD, PTPRO, PTPRS, RAB3C, RALGPS1, RBFOX2, RCN2, REEP1, RGMB, RNF146, ROBO1, ROBO2, RTN1, RTN3, RUFY2, RUFY3, RUNX1T1, SBK1, SCN3A, SCN3B, SCRT2,
SEMA6D, SEPTIN3, SERINC1, SESTD1, SGIP1, SLC16A14, SLC17A6, SLC32A1, SLITRK1, SMARCAD1, SMIM18, SNAP91, SOX11, SOX4, SPAG9, SPAST, SPIN1, SSBP2, ST8SIA2, STMN1, STMN2, STMN4, STOX2, STXBP1, SVOP,
SYT11, SYT4, TAGLN3, TCAF1, TCEAL7, TCF4, TERF2IP, THSD7A, TIA1, TMEFF1, TMEM169, TMEM178B, TMEM35A, TMOD2, TMSB15A, TNKS, TNPO1, TRIM2, TRIM36, TTC3, TTC9B, TUB, TUBA1A, TUBB, TUBB2A,
TUBB2B, TUBB3, TULP4, UBE2E3, UCHL1, VEZT, VSTM2A, WASF1, WDR47, WSB1, XKR7, XPR1, YWHAQ, ZC2HC1A, ZCCHC12, ZDHHC17, ZNF25, ZNF260, ZNF292, ZNF300, ZNF532, ZNF536, ZNF608, ZNF708, ZNF91
